oxidative RNA demethylase activity
Drosophila melanogaster, Gene Ontology annotations

Catalysis of the removal of a methyl group from one or more nucleosides within a RNA molecule involving the oxidation (i.e. electron loss) of one or more atoms.

Identifier: GO:0035515
Synonyms: 2-oxoglutarate-dependent RNA demethylase
Parent terms: is a 2-oxoglutarate-dependent dioxygenase activity; is a demethylase activity; is a catalytic activity, acting on RNA
Aspect: molecular function
Evidence codes: IBA biological aspect of ancestor

Genes annotated directly (1):
- AlkB (AlkB): enables, IBA
